Disease: autosomal recessive nonsyndromic deafness 2
Species: Rattus norvegicus
Database: Rat Genome Database disease ontology annotations
Description: An autosomal recessive nonsyndromic deafness that has material basis in mutation in the MYO7A gene on chromosome 11q13.
Identifier: DOID:0110477
Synonyms: autosomal recessive deafness 2; AUTOSOMAL RECESSIVE NONSYNDROMIC HEARING LOSS 2; DFNB2; neurosensory nonsyndromic recessive deafness 2; NSRD2
Parent terms: is a autosomal recessive nonsyndromic deafness
Evidence codes: ISO sequence orthology; ISS sequence or structural similarity

Genes annotated directly (1):
- Myo7a (myosin VIIA): ISO from CTD; ISO from OMIM; ISO from ClinVar PMID:10094549; 1 more
